Organism: Mus musculus
Source: miEAA, miRWalk GO mature

microRNAs (26):
mmu-let-7b-5p mmu-miR-101a-3p mmu-miR-124-3p mmu-miR-126a-3p mmu-miR-136-5p mmu-miR-142a-3p mmu-miR-15a-5p mmu-miR-17-5p mmu-miR-181a-5p mmu-miR-19b-3p mmu-miR-1a-3p mmu-miR-223-3p mmu-miR-24-3p mmu-miR-26a-5p mmu-miR-297a-5p mmu-miR-30e-5p mmu-miR-34b-5p mmu-miR-362-5p mmu-miR-425-5p mmu-miR-433-3p mmu-miR-503-5p mmu-miR-541-5p mmu-miR-758-3p mmu-miR-7b-5p mmu-miR-9-5p
mmu-miR-96-5p

microRNA set: GO0005496 steroid binding
